GO term: xenobiotic transport
Species: Sus scrofa
Database: Gene Ontology annotations
Description: The directed movement of a xenobiotic into, out of or within a cell, or between cells, by means of some agent such as a transporter or pore. A xenobiotic is a compound foreign to the organism exposed to it. It may be synthesized by another organism (like ampicilin) or it can be a synthetic chemical.
Identifier: GO:0042908
Parent terms: is a transport
Child terms with annotated genes: xenobiotic transmembrane transport (8); xenobiotic export from cell (7); xenobiotic transport across blood-brain barrier (3)
Aspect: biological process
Evidence codes: IBA biological aspect of ancestor; IEA electronic annotation; ISS sequence or structural similarity

Genes annotated directly (2):
- ABCC1 (ATP binding cassette subfamily C member 1): involved in, IBA
- SLC31A1 (solute carrier family 31 member 1): involved in, ISS; IEA

Genes annotated directly: involved in, IEA (27):
- A0A287AE00
- A0A900QS94
- ABCA3 (ATP binding cassette subfamily A member 3)
- ABCA8 (ATP binding cassette subfamily A member 8)
- ABCB1 (ATP-binding cassette, sub-family B (MDR/TAP), member 1)
- ABCB5 (ATP binding cassette subfamily B member 5)
- ABCC10 (ATP binding cassette subfamily C member 10)
- ABCC11 (ATP binding cassette subfamily C member 11)
- ABCC13 (ATP binding cassette subfamily C member 13)
- ABCC3 (ATP binding cassette subfamily C member 3)
- ABCC5 (ATP binding cassette subfamily C member 5)
- ABCG2A (ATP binding cassette subfamily G member 2A)
- GJA1 (gap junction protein alpha 1)
- LOC100152536 (ATP binding cassette subfamily C member 4 (PEL blood group))
- LOC100153359 (ATP-binding cassette sub-family C member 4-like)
- LOC100517850 (ATP-binding cassette sub-family C member 4-like)
- LOC100518860
- LOC100738425 (ATP-binding cassette sub-family C member 4)
- LOC102167784
- NR1I2 (nuclear receptor subfamily 1 group I member 2)
- SLC22A1 (solute carrier family 22 member 1)
- SLC22A2 (solute carrier family 22 member 2)
- SLC22A3 (solute carrier family 22 member 3)
- SLC22A6 (solute carrier family 22 member 6)
- SLC22A8 (solute carrier family 22 member 8)
- SLC47A1 (solute carrier family 47 member 1)
- SLC67A1 (solute carrier family 67 member 1)

Further genes annotated to more specific terms (9):
- CDC50A (cell division cycle 50 P4-ATPase accessory subunit A)
- SLC47A2 (solute carrier family 47 member 2)
- ATRAID (all-trans retinoic acid induced differentiation factor)
- SLC17A3 (solute carrier family 17 member 3)
- ABCC2 (ATP binding cassette subfamily C member 2)
- RALBP1 (ralA binding protein 1)
- LOC102157639 (multidrug and toxin extrusion protein 2)
- SLC37A3 (solute carrier family 37 member 3)
- ATP8B1 (ATPase phospholipid transporting 8B1)
